viable (part 16 of 28)
Candida albicans SC5314, Candida Genome Database phenotype annotations

The ability to grow under standard growth conditions. For S. cerevisiae, this means that visible colonies are formed from single cells on complete glucose medium (YPD) plates at 30 deg C under normal atmospheric conditions.

Identifier: APO:0000113
Parent terms: is a essentiality
Child terms with annotated genes: viable (caspofungin) (8); viable (L-lysine) (1); viable (fluconazole) (1); viable (adenine) (1)
Aspect: observable

Genes whose perturbation gives this phenotype, continued:
- CAALFM_C601620WA: null, haploid, large-scale survey, synthetic complete medium (SDC), 30 deg PMID:30377286
- CAALFM_C101850CA (uncharacterized protein): null, heterozygous diploid, large-scale survey PMID:17604452
- CAALFM_C108780WA: null, haploid, large-scale survey, synthetic complete medium (SDC), 30 deg PMID:30377286; null, heterozygous diploid, large-scale survey PMID:17604452
- CAALFM_C701510WA: null, haploid, large-scale survey, synthetic complete medium (SDC), 30 deg PMID:30377286; null, homozygous diploid, systematic mutation set PMID:20543849
- CAALFM_C405620CA: null, haploid, large-scale survey, synthetic complete medium (SDC), 30 deg PMID:30377286
- CAALFM_C500260WA: null, heterozygous diploid, large-scale survey PMID:17604452
- BEM3: null, haploid, large-scale survey, synthetic complete medium (SDC), 30 deg PMID:30377286; null, homozygous diploid, systematic mutation set PMID:20543849; null, heterozygous diploid, large-scale survey PMID:17604452; 1 more
- CAALFM_C205670CA: null, heterozygous diploid, large-scale survey PMID:17604452
- CAALFM_C300530CA: null, heterozygous diploid, large-scale survey PMID:17604452
- TOM22: null, heterozygous diploid, large-scale survey PMID:17604452
- KGD1: null, heterozygous diploid, large-scale survey PMID:17604452
- XOG1 (glucan 1,3-beta-glucosidase): null, homozygous diploid, classical genetics, wild-type growth rate PMID:9308184; null, heterozygous diploid, classical genetics PMID:9308184; null, haploid, large-scale survey, synthetic complete medium (SDC), 30 deg PMID:30377286; 4 more
- CAALFM_C500920WA: null, heterozygous diploid, large-scale survey PMID:17604452
- CAALFM_C207440CA: null, heterozygous diploid, large-scale survey PMID:17604452; null, haploid, large-scale survey, synthetic complete medium (SDC), 30 deg PMID:30377286
- CAALFM_C501930WA: null, heterozygous diploid, large-scale survey PMID:17604452
- CDH1: null, heterozygous diploid, large-scale survey PMID:17604452; null, homozygous diploid, classical genetics PMID:21398510
- AMO2: null, heterozygous diploid, large-scale survey PMID:17604452; null, haploid, large-scale survey, synthetic complete medium (SDC), 30 deg PMID:30377286
- CAALFM_C301220WA: repressible, homozygous diploid, large-scale survey, under repressive conditions PMID:34764269; null, homozygous diploid, systematic mutation set PMID:15964282; null, haploid, large-scale survey, synthetic complete medium (SDC), 30 deg PMID:30377286
- OPT8 (Opt8p): null, heterozygous diploid, large-scale survey PMID:17604452; null, haploid, large-scale survey, synthetic complete medium (SDC), 30 deg PMID:30377286
- CAALFM_C210010CA: null, haploid, large-scale survey, synthetic complete medium (SDC), 30 deg PMID:30377286; repressible, homozygous diploid, large-scale survey, under repressive conditions PMID:34764269
- CAALFM_C100880WA (uncharacterized protein): null, haploid, large-scale survey, synthetic complete medium (SDC), 30 deg PMID:30377286
- STB3: null, haploid, large-scale survey, synthetic complete medium (SDC), 30 deg PMID:30377286
- CAALFM_C300830CA: null, heterozygous diploid, large-scale survey PMID:17604452
- CAALFM_C504150CA: null, haploid, large-scale survey, synthetic complete medium (SDC), 30 deg PMID:30377286; null, heterozygous diploid, large-scale survey PMID:17604452
- CAALFM_C701190WA: null, haploid, large-scale survey, synthetic complete medium (SDC), 30 deg PMID:30377286
- CAALFM_C112920CA: null, haploid, large-scale survey, synthetic complete medium (SDC), 30 deg PMID:30377286
- CAALFM_CR07160CA (uncharacterized protein): null, heterozygous diploid, large-scale survey PMID:17604452
- CAALFM_C106410WA: null, haploid, large-scale survey, synthetic complete medium (SDC), 30 deg PMID:30377286
- CAALFM_C111620WA: null, haploid, large-scale survey, synthetic complete medium (SDC), 30 deg PMID:30377286; repressible, homozygous diploid, large-scale survey, under repressive conditions PMID:34764269
- CAALFM_C601420CA: null, haploid, large-scale survey, synthetic complete medium (SDC), 30 deg PMID:30377286
- MNE1: null, haploid, large-scale survey, synthetic complete medium (SDC), 30 deg PMID:30377286; null, homozygous diploid, classical genetics PMID:31239372
- CAALFM_C404990CA: null, haploid, large-scale survey, synthetic complete medium (SDC), 30 deg PMID:30377286
- SEC65: null, heterozygous diploid, large-scale survey PMID:17604452
- PMT4: null, homozygous diploid, classical genetics PMID:15659169; null, heterozygous diploid, classical genetics PMID:15659169; null, haploid, large-scale survey, synthetic complete medium (SDC), 30 deg PMID:30377286; 1 more
- CAALFM_C210740CA: null, heterozygous diploid, large-scale survey PMID:17604452
- HTS1: null, heterozygous diploid, large-scale survey PMID:17604452
- VPS22: null, homozygous diploid, classical genetics PMID:20581294; null, heterozygous diploid, large-scale survey PMID:17604452; null, haploid, large-scale survey, synthetic complete medium (SDC), 30 deg PMID:30377286
- CAALFM_CR10420WA: null, heterozygous diploid, large-scale survey PMID:17604452; null, haploid, large-scale survey, synthetic complete medium (SDC), 30 deg PMID:30377286
- CAALFM_CR06090WA: null, heterozygous diploid, large-scale survey PMID:17604452
- CAALFM_C502070CA: null, heterozygous diploid, large-scale survey PMID:17604452
- YAH1: null, heterozygous diploid, large-scale survey PMID:17604452
- FAA2-3: null, haploid, large-scale survey, synthetic complete medium (SDC), 30 deg PMID:30377286; null, heterozygous diploid, large-scale survey PMID:17604452
- DIE2: null, homozygous diploid, systematic mutation set PMID:14663094; null, haploid, large-scale survey, synthetic complete medium (SDC), 30 deg PMID:30377286
- CDC73: null, heterozygous diploid, large-scale survey PMID:17604452; null, haploid, large-scale survey, synthetic complete medium (SDC), 30 deg PMID:30377286
- KIN3: repressible, homozygous diploid, large-scale survey, under repressive conditions PMID:34764269; null, haploid, large-scale survey, synthetic complete medium (SDC), 30 deg PMID:30377286; null, homozygous diploid, classical genetics PMID:20140194
- CAALFM_C700210CA: null, heterozygous diploid, large-scale survey PMID:17604452
- CAALFM_C209650WA: null, haploid, large-scale survey, synthetic complete medium (SDC), 30 deg PMID:30377286; null, heterozygous diploid, large-scale survey PMID:17604452
- ARO1: null, heterozygous diploid, large-scale survey PMID:17604452; repressible, homozygous diploid, classical genetics, repressible conditions (+doxycycline) PMID:29807722
- BLM3: null, haploid, large-scale survey, synthetic complete medium (SDC), 30 deg PMID:30377286; null, heterozygous diploid, large-scale survey PMID:17604452
- HNM1: null, haploid, large-scale survey, synthetic complete medium (SDC), 30 deg PMID:30377286; null, heterozygous diploid, large-scale survey PMID:17604452
- CAALFM_C502580WA: null, haploid, large-scale survey, synthetic complete medium (SDC), 30 deg PMID:30377286
- CAALFM_C600310WA: null, haploid, large-scale survey, synthetic complete medium (SDC), 30 deg PMID:30377286; null, heterozygous diploid, large-scale survey PMID:17604452
- ERG28: null, heterozygous diploid, large-scale survey PMID:17604452; null, haploid, large-scale survey, synthetic complete medium (SDC), 30 deg PMID:30377286
- CTN1: null, haploid, large-scale survey, synthetic complete medium (SDC), 30 deg PMID:30377286; null, homozygous diploid, classical genetics, strain is Ura+ PMID:18227254; null, heterozygous diploid, large-scale survey PMID:17604452
- CAALFM_C701040CA: null, haploid, large-scale survey, synthetic complete medium (SDC), 30 deg PMID:30377286
- CAALFM_C106360WA: null, haploid, large-scale survey, synthetic complete medium (SDC), 30 deg PMID:30377286; repressible, homozygous diploid, large-scale survey, under repressive conditions PMID:34764269
- CCE1: null, haploid, large-scale survey, synthetic complete medium (SDC), 30 deg PMID:30377286
- CAALFM_CR06530WA: null, haploid, large-scale survey, synthetic complete medium (SDC), 30 deg PMID:30377286
- CAALFM_C204500WA: repressible, homozygous diploid, large-scale survey, under repressive conditions PMID:34764269; null, heterozygous diploid, large-scale survey PMID:17604452
- PIN4: null, heterozygous diploid, large-scale survey PMID:17604452; null, haploid, large-scale survey, synthetic complete medium (SDC), 30 deg PMID:30377286; null, homozygous diploid, systematic mutation set PMID:20543849
- BAT21 (branched-chain-amino-acid transaminase): repressible, homozygous diploid, large-scale survey, under repressive conditions PMID:34764269; null, heterozygous diploid, large-scale survey PMID:17604452; null, haploid, large-scale survey, synthetic complete medium (SDC), 30 deg PMID:30377286
- CAALFM_C108680CA: null, haploid, large-scale survey, synthetic complete medium (SDC), 30 deg PMID:30377286; null, heterozygous diploid, large-scale survey PMID:17604452
- DNF1: null, haploid, large-scale survey, synthetic complete medium (SDC), 30 deg PMID:30377286; null, homozygous diploid, classical genetics PMID:36214556
- CAALFM_C210810WA: null, haploid, large-scale survey, synthetic complete medium (SDC), 30 deg PMID:30377286; null, heterozygous diploid, large-scale survey PMID:17604452
- GCN5 (histone acetyltransferase): null, heterozygous diploid, large-scale survey PMID:17604452; null, haploid, large-scale survey, synthetic complete medium (SDC), 30 deg PMID:30377286; null, homozygous diploid, classical genetics PMID:25656079
- CAALFM_CR10040WA: null, haploid, large-scale survey, synthetic complete medium (SDC), 30 deg PMID:30377286
- CAALFM_C109840CA (uncharacterized protein): null, heterozygous diploid, large-scale survey PMID:17604452; null, haploid, large-scale survey, synthetic complete medium (SDC), 30 deg PMID:30377286
- CAALFM_C503510CA: null, homozygous diploid, systematic mutation set PMID:20543849; null, haploid, large-scale survey, synthetic complete medium (SDC), 30 deg PMID:30377286
- CAALFM_CR08260CA: null, haploid, large-scale survey, synthetic complete medium (SDC), 30 deg PMID:30377286
- EXO1: null, haploid, large-scale survey, synthetic complete medium (SDC), 30 deg PMID:30377286; null, heterozygous diploid, large-scale survey PMID:17604452
- CAALFM_C403880WA (uncharacterized protein): null, heterozygous diploid, large-scale survey PMID:17604452
- LYS4: null, heterozygous diploid, large-scale survey PMID:17604452; null, homozygous diploid, classical genetics PMID:24898203; null, haploid, large-scale survey, synthetic complete medium (SDC), 30 deg PMID:30377286
- CAALFM_C602540CA: repressible, homozygous diploid, large-scale survey, under repressive conditions PMID:34764269
- CAALFM_C406090CA (uncharacterized protein): null, haploid, large-scale survey, synthetic complete medium (SDC), 30 deg PMID:30377286
- WAR1: null, heterozygous diploid, large-scale survey PMID:17604452; repressible, homozygous diploid, large-scale survey, under repressive conditions PMID:34764269; null, homozygous diploid, classical genetics PMID:16544288; 2 more
- ZCF32: null, homozygous diploid, classical genetics PMID:27498700; null, homozygous diploid, systematic mutation set PMID:20543849; null, haploid, large-scale survey, synthetic complete medium (SDC), 30 deg PMID:30377286
- TIM22: null, heterozygous diploid, large-scale survey PMID:17604452
- GIN1: null, homozygous diploid, classical genetics PMID:17182857; null, heterozygous diploid, large-scale survey PMID:17604452; null, homozygous diploid, systematic mutation set PMID:14663094; 1 more
- BUD16: null, haploid, large-scale survey, synthetic complete medium (SDC), 30 deg PMID:30377286; null, heterozygous diploid, large-scale survey PMID:17604452
- SGT1: null, heterozygous diploid, large-scale survey PMID:17604452; null, homozygous diploid, systematic mutation set PMID:20543849
- PGA38: null, heterozygous diploid, large-scale survey PMID:17604452; repressible, homozygous diploid, large-scale survey, under repressive conditions PMID:34764269; null, haploid, large-scale survey, synthetic complete medium (SDC), 30 deg PMID:30377286
- CAALFM_C401840CA: null, haploid, large-scale survey, synthetic complete medium (SDC), 30 deg PMID:30377286
- SAP3: null, homozygous diploid, classical genetics PMID:9284116; null, homozygous diploid, classical genetics PMID:34289370; null, heterozygous diploid, large-scale survey PMID:17604452; 3 more
- GCD7: null, heterozygous diploid, large-scale survey PMID:17604452
- CAALFM_CR02960WA: null, haploid, large-scale survey, synthetic complete medium (SDC), 30 deg PMID:30377286
- COX11: null, haploid, large-scale survey, synthetic complete medium (SDC), 30 deg PMID:30377286
- CAALFM_C503460CA: null, haploid, large-scale survey, synthetic complete medium (SDC), 30 deg PMID:30377286; null, heterozygous diploid, large-scale survey PMID:17604452
- CAALFM_C505350WA: null, heterozygous diploid, large-scale survey PMID:17604452
- CAALFM_C407060WA: null, heterozygous diploid, large-scale survey PMID:17604452
- CAALFM_C304310CA: null, haploid, large-scale survey, synthetic complete medium (SDC), 30 deg PMID:30377286; null, homozygous diploid, systematic mutation set PMID:20543849
- CAALFM_C304360WA (uncharacterized protein): null, haploid, large-scale survey, synthetic complete medium (SDC), 30 deg PMID:30377286
- MIG1: null, heterozygous diploid, large-scale survey PMID:17604452; null, homozygous diploid, systematic mutation set PMID:15964282; null, haploid, large-scale survey, synthetic complete medium (SDC), 30 deg PMID:30377286; 4 more
- HIR2: null, heterozygous diploid, large-scale survey PMID:17604452; repressible, homozygous diploid, large-scale survey, under repressive conditions PMID:34764269; null, haploid, large-scale survey, synthetic complete medium (SDC), 30 deg PMID:30377286
- LYS143 (Lys143p): null, haploid, large-scale survey, synthetic complete medium (SDC), 30 deg PMID:30377286; repressible, homozygous diploid, large-scale survey, under repressive conditions PMID:34764269; null, homozygous diploid, systematic mutation set PMID:15964282
- OPI3: repressible, homozygous diploid, large-scale survey, under repressive conditions PMID:34764269; null, heterozygous diploid, large-scale survey PMID:17604452
- TFG1: null, heterozygous diploid, large-scale survey; null, haploid, large-scale survey, synthetic complete medium (SDC), 30 deg PMID:30377286
- CAALFM_C202520WA (uncharacterized protein): null, heterozygous diploid, large-scale survey PMID:17604452; null, homozygous diploid, systematic mutation set PMID:20543849; null, haploid, large-scale survey, synthetic complete medium (SDC), 30 deg PMID:30377286
- FRE10: null, homozygous diploid, classical genetics, no apparent growth defects under various laboratory conditions PMID:10978273; null, haploid, large-scale survey, synthetic complete medium (SDC), 30 deg PMID:30377286; null, homozygous diploid, classical genetics PMID:21414038
- CAALFM_CR08710WA: null, haploid, large-scale survey, synthetic complete medium (SDC), 30 deg PMID:30377286; repressible, homozygous diploid, large-scale survey, under repressive conditions PMID:34764269
- CAALFM_C210670WA: null, haploid, large-scale survey, synthetic complete medium (SDC), 30 deg PMID:30377286
- RPP0: null, heterozygous diploid, large-scale survey PMID:17604452
- CAALFM_C700610CA: null, heterozygous diploid, large-scale survey PMID:17604452; null, haploid, large-scale survey, synthetic complete medium (SDC), 30 deg PMID:30377286
- SPO11: null, haploid, large-scale survey, synthetic complete medium (SDC), 30 deg PMID:30377286; null, homozygous diploid, classical genetics PMID:18462019
- CAALFM_C105750CA: null, homozygous diploid, classical genetics PMID:17873081; null, heterozygous diploid, large-scale survey PMID:17604452; null, haploid, large-scale survey, synthetic complete medium (SDC), 30 deg PMID:30377286; 1 more
- HHF22: null, homozygous diploid, classical genetics PMID:20498713; null, heterozygous diploid, large-scale survey PMID:17604452; null, haploid, large-scale survey, synthetic complete medium (SDC), 30 deg PMID:30377286
- GSP1: null, heterozygous diploid, classical genetics PMID:10854789; null, heterozygous diploid, large-scale survey PMID:17604452
- ENV7: null, heterozygous diploid, large-scale survey PMID:17604452; repressible, homozygous diploid, large-scale survey, under repressive conditions PMID:34764269; null, homozygous diploid, classical genetics PMID:27504497; 1 more
- CAALFM_CR03340CA: null, heterozygous diploid, large-scale survey PMID:17604452
- CAALFM_C111690WA: null, haploid, large-scale survey, synthetic complete medium (SDC), 30 deg PMID:30377286; null, homozygous diploid, classical genetics PMID:22438810; repressible, homozygous diploid, large-scale survey, under repressive conditions PMID:34764269
- ARG5,6: null, haploid, large-scale survey, synthetic complete medium (SDC), 30 deg PMID:30377286; null, homozygous diploid, classical genetics PMID:10620776; null, homozygous diploid, classical genetics PMID:10074081; 3 more
- CAALFM_C403560WA: null, haploid, large-scale survey, synthetic complete medium (SDC), 30 deg PMID:30377286; repressible, homozygous diploid, large-scale survey, under repressive conditions PMID:34764269; null, heterozygous diploid, large-scale survey PMID:17604452
- VPS16: null, haploid, large-scale survey, synthetic complete medium (SDC), 30 deg PMID:30377286; null, heterozygous diploid, large-scale survey PMID:17604452
- SOD2 (superoxide dismutase): null, homozygous diploid, classical genetics PMID:19019164; null, homozygous diploid, classical genetics PMID:12898709; null, heterozygous diploid, classical genetics PMID:12898709; 1 more
- ASG1: null, heterozygous diploid, large-scale survey PMID:17604452; null, homozygous diploid, classical genetics PMID:18451058; null, homozygous diploid, systematic mutation set PMID:20543849; 1 more
- CAALFM_C504530WA: null, heterozygous diploid, large-scale survey PMID:17604452
- CAALFM_C405730WA: null, haploid, large-scale survey, synthetic complete medium (SDC), 30 deg PMID:30377286
- CAALFM_C208750WA: null, haploid, large-scale survey, synthetic complete medium (SDC), 30 deg PMID:30377286
- LTP1: null, haploid, large-scale survey, synthetic complete medium (SDC), 30 deg PMID:30377286; null, homozygous diploid, classical genetics PMID:18708562
- CAALFM_C204160WA: null, haploid, large-scale survey, synthetic complete medium (SDC), 30 deg PMID:30377286; null, heterozygous diploid, large-scale survey PMID:17604452
- ARL1 (Arf family GTPase): repressible, homozygous diploid, large-scale survey, under repressive conditions PMID:34764269; null, homozygous diploid, systematic mutation set PMID:20543849; null, heterozygous diploid, large-scale survey PMID:17604452; 2 more
- DOG1: null, haploid, large-scale survey, synthetic complete medium (SDC), 30 deg PMID:30377286; repressible, heterozygous diploid, classical genetics PMID:15796987
- SEC13: null, heterozygous diploid, large-scale survey PMID:17604452
- SKN2: null, homozygous diploid, systematic mutation set PMID:20543849; null, homozygous diploid, classical genetics PMID:39636210; null, haploid, large-scale survey, synthetic complete medium (SDC), 30 deg PMID:30377286
- CAALFM_C702090CA (uncharacterized protein): null, haploid, large-scale survey, synthetic complete medium (SDC), 30 deg PMID:30377286
- CAALFM_C207860WA: null, haploid, large-scale survey, synthetic complete medium (SDC), 30 deg PMID:30377286
- CAALFM_C206930CA: null, haploid, large-scale survey, synthetic complete medium (SDC), 30 deg PMID:30377286
- GUA1: null, heterozygous diploid, large-scale survey PMID:17604452; null, homozygous diploid, classical genetics PMID:20082641
- CDR11: null, haploid, large-scale survey, synthetic complete medium (SDC), 30 deg PMID:30377286
- CAALFM_C304630WA (uncharacterized protein): null, haploid, large-scale survey, synthetic complete medium (SDC), 30 deg PMID:30377286; null, heterozygous diploid, large-scale survey PMID:17604452
- YRB1: null, heterozygous diploid, large-scale survey PMID:17604452
- CAALFM_C106860WA: null, haploid, large-scale survey, synthetic complete medium (SDC), 30 deg PMID:30377286; null, heterozygous diploid, large-scale survey PMID:17604452
- CAALFM_C103430WA: null, haploid, large-scale survey, synthetic complete medium (SDC), 30 deg PMID:30377286
- ASG7: null, haploid, large-scale survey, synthetic complete medium (SDC), 30 deg PMID:30377286
- LIP6: null, haploid, large-scale survey, synthetic complete medium (SDC), 30 deg PMID:30377286; null, homozygous diploid, systematic mutation set PMID:20543849; null, homozygous diploid, systematic mutation set PMID:14663094; 1 more
- CAALFM_CR01530CA: null, haploid, large-scale survey, synthetic complete medium (SDC), 30 deg PMID:30377286
- NHX1: null, haploid, large-scale survey, synthetic complete medium (SDC), 30 deg PMID:30377286
- LTV1: null, heterozygous diploid, large-scale survey PMID:17604452; repressible, homozygous diploid, large-scale survey, under repressive conditions PMID:34764269
- CAALFM_C111950WA: null, haploid, large-scale survey, synthetic complete medium (SDC), 30 deg PMID:30377286
- LIP2: null, homozygous diploid, systematic mutation set PMID:20543849; null, heterozygous diploid, large-scale survey PMID:17604452; null, haploid, large-scale survey, synthetic complete medium (SDC), 30 deg PMID:30377286
- ESP1: null, heterozygous diploid, large-scale survey PMID:17604452
- CAALFM_C113590WA: null, haploid, large-scale survey, synthetic complete medium (SDC), 30 deg PMID:30377286
- MTLALPHA1: null, homozygous diploid, classical genetics PMID:14622594
- CAALFM_C207110CA (uncharacterized protein): null, haploid, large-scale survey, synthetic complete medium (SDC), 30 deg PMID:30377286
- CAG1: null, homozygous diploid, classical genetics PMID:1569935; null, homozygous diploid, classical genetics PMID:18658257; null, haploid, large-scale survey, synthetic complete medium (SDC), 30 deg PMID:30377286; 5 more
- HEX1: null, haploid, large-scale survey, synthetic complete medium (SDC), 30 deg PMID:30377286; null, heterozygous diploid, large-scale survey PMID:17604452; null, homozygous diploid, systematic mutation set PMID:20543849; 2 more
- PRN3: null, heterozygous diploid, large-scale survey PMID:17604452; null, haploid, large-scale survey, synthetic complete medium (SDC), 30 deg PMID:30377286
- MTR10 (Mtr10p): null, heterozygous diploid, large-scale survey PMID:17604452
- CAALFM_C504620CA: null, haploid, large-scale survey, synthetic complete medium (SDC), 30 deg PMID:30377286
- CAALFM_CR03780CA: null, heterozygous diploid, large-scale survey PMID:17604452; null, homozygous diploid, systematic mutation set PMID:20543849; null, haploid, large-scale survey, synthetic complete medium (SDC), 30 deg PMID:30377286
- CAALFM_C505070WA: null, haploid, large-scale survey, synthetic complete medium (SDC), 30 deg PMID:30377286
- YPS7: null, haploid, large-scale survey, synthetic complete medium (SDC), 30 deg PMID:30377286; repressible, homozygous diploid, large-scale survey, under repressive conditions PMID:34764269; null, homozygous diploid, systematic mutation set PMID:20543849; 1 more
- GPX1: null, heterozygous diploid, large-scale survey PMID:17604452; null, haploid, large-scale survey, synthetic complete medium (SDC), 30 deg PMID:30377286
- CAALFM_C602430WA: null, haploid, large-scale survey, synthetic complete medium (SDC), 30 deg PMID:30377286
- CAALFM_C704210CA: null, haploid, large-scale survey, synthetic complete medium (SDC), 30 deg PMID:30377286; null, heterozygous diploid, large-scale survey PMID:17604452
- CAALFM_C600520WA: null, haploid, large-scale survey, synthetic complete medium (SDC), 30 deg PMID:30377286
- CAALFM_C602720CA: null, heterozygous diploid, large-scale survey PMID:17604452
- CAALFM_CR07250CA: null, heterozygous diploid, large-scale survey PMID:17604452; null, homozygous diploid, systematic mutation set PMID:20543849; null, haploid, large-scale survey, synthetic complete medium (SDC), 30 deg PMID:30377286
- ACS2: null, heterozygous diploid, large-scale survey PMID:17604452
- SLR1: null, homozygous diploid, classical genetics PMID:23381995
- RCN1: repressible, homozygous diploid, large-scale survey, under repressive conditions PMID:34764269; null, haploid, large-scale survey, synthetic complete medium (SDC), 30 deg PMID:30377286; null, homozygous diploid, classical genetics PMID:19755168
- CAALFM_C102210WA: null, homozygous diploid, systematic mutation set PMID:14663094; null, haploid, large-scale survey, synthetic complete medium (SDC), 30 deg PMID:30377286
- MRV5: null, haploid, large-scale survey, synthetic complete medium (SDC), 30 deg PMID:30377286; null, homozygous diploid, classical genetics PMID:24281718
- PRK1: null, heterozygous diploid, large-scale survey PMID:17604452; null, haploid, large-scale survey, synthetic complete medium (SDC), 30 deg PMID:30377286; repressible, homozygous diploid, large-scale survey, under repressive conditions PMID:34764269; 1 more
- FTR2: null, heterozygous diploid, large-scale survey PMID:17604452; null, homozygous diploid, classical genetics PMID:10807578; null, haploid, large-scale survey, synthetic complete medium (SDC), 30 deg PMID:30377286
- CAALFM_CR02100CA: null, haploid, large-scale survey, synthetic complete medium (SDC), 30 deg PMID:30377286
- EFG1: null, haploid, large-scale survey, synthetic complete medium (SDC), 30 deg PMID:30377286; null, heterozygous diploid, classical genetics PMID:9155024; null, heterozygous diploid, large-scale survey PMID:17604452; 10 more
- RBT4: null, haploid, large-scale survey, synthetic complete medium (SDC), 30 deg PMID:30377286; null, homozygous diploid, systematic mutation set PMID:20543849; null, heterozygous diploid, large-scale survey PMID:17604452; 2 more
- CAALFM_CR06510WA: null, haploid, large-scale survey, synthetic complete medium (SDC), 30 deg PMID:30377286
- YML6: null, heterozygous diploid, large-scale survey PMID:17604452
- CAALFM_C204850CA: null, haploid, large-scale survey, synthetic complete medium (SDC), 30 deg PMID:30377286
- DCW1: null, heterozygous diploid, large-scale survey PMID:17604452; null, haploid, large-scale survey, synthetic complete medium (SDC), 30 deg PMID:30377286; null, homozygous diploid, classical genetics, no apparent phenotype PMID:12912894
- CAALFM_C200630CA: null, heterozygous diploid, large-scale survey PMID:17604452; null, haploid, large-scale survey, synthetic complete medium (SDC), 30 deg PMID:30377286
- CCA1: null, heterozygous diploid, large-scale survey PMID:17604452
- OYE32: null, haploid, large-scale survey, synthetic complete medium (SDC), 30 deg PMID:30377286; null, homozygous diploid, classical genetics PMID:17531199
- CAALFM_C702280WA (uncharacterized protein): null, haploid, large-scale survey, synthetic complete medium (SDC), 30 deg PMID:30377286
- CAALFM_C307600WA: null, heterozygous diploid, large-scale survey PMID:17604452; null, haploid, large-scale survey, synthetic complete medium (SDC), 30 deg PMID:30377286
- HST3: null, heterozygous diploid, large-scale survey PMID:17604452
- DPM1: null, heterozygous diploid, large-scale survey PMID:17604452
- ERO1 (ER oxidoreductin): null, heterozygous diploid, large-scale survey PMID:17604452
- C2_08300C_A: null, homozygous diploid, classical genetics PMID:22438810
- CDC45: null, heterozygous diploid, large-scale survey PMID:17604452
- CAALFM_C203490CA: null, haploid, large-scale survey, synthetic complete medium (SDC), 30 deg PMID:30377286; null, homozygous diploid, systematic mutation set PMID:20543849
- PRP22: null, heterozygous diploid, large-scale survey PMID:17604452
- CAALFM_C602550WA: repressible, homozygous diploid, large-scale survey, under repressive conditions PMID:34764269; null, haploid, large-scale survey, synthetic complete medium (SDC), 30 deg PMID:30377286
- CAALFM_C303560WA: null, haploid, large-scale survey, synthetic complete medium (SDC), 30 deg PMID:30377286
- YTA6: null, heterozygous diploid, large-scale survey PMID:17604452; null, haploid, large-scale survey, synthetic complete medium (SDC), 30 deg PMID:30377286
- EFH1: null, haploid, large-scale survey, synthetic complete medium (SDC), 30 deg PMID:30377286; null, heterozygous diploid, large-scale survey PMID:17604452; null, heterozygous diploid, classical genetics PMID:15218092; 1 more
- IFF4: null, haploid, large-scale survey, synthetic complete medium (SDC), 30 deg PMID:30377286; repressible, homozygous diploid, large-scale survey, under repressive conditions PMID:34764269; null, heterozygous diploid, large-scale survey PMID:17604452; 3 more
- CAALFM_C702660CA: null, haploid, large-scale survey, synthetic complete medium (SDC), 30 deg PMID:30377286
- GLO2: null, heterozygous diploid, large-scale survey PMID:17604452; null, haploid, large-scale survey, synthetic complete medium (SDC), 30 deg PMID:30377286
- CAALFM_C305290CA: null, haploid, large-scale survey, synthetic complete medium (SDC), 30 deg PMID:30377286
- CAALFM_C703050WA: null, heterozygous diploid, large-scale survey PMID:17604452
- SPT3: null, homozygous diploid, classical genetics PMID:12072450; repressible, homozygous diploid, large-scale survey, under repressive conditions PMID:34764269; null, heterozygous diploid, large-scale survey PMID:17604452
- APM1: null, heterozygous diploid, classical genetics, heterozygous transposon insertion PMID:12773383; repressible, homozygous diploid, large-scale survey, under repressive conditions PMID:34764269; null, haploid, large-scale survey, synthetic complete medium (SDC), 30 deg PMID:30377286; 2 more
- CAALFM_C504380CA: null, haploid, large-scale survey, synthetic complete medium (SDC), 30 deg PMID:30377286
- ASE1: null, haploid, large-scale survey, synthetic complete medium (SDC), 30 deg PMID:30377286; null, heterozygous diploid, large-scale survey PMID:17604452
- CAALFM_C600430CA: null, haploid, large-scale survey, synthetic complete medium (SDC), 30 deg PMID:30377286; null, heterozygous diploid, large-scale survey PMID:17604452
- CAALFM_C307740WA: null, haploid, large-scale survey, synthetic complete medium (SDC), 30 deg PMID:30377286
- KAR9: null, homozygous diploid, systematic mutation set PMID:14663094; null, haploid, large-scale survey, synthetic complete medium (SDC), 30 deg PMID:30377286
- CSM1: repressible, homozygous diploid, large-scale survey, under repressive conditions PMID:34764269
- CAALFM_C204830WA: null, haploid, large-scale survey, synthetic complete medium (SDC), 30 deg PMID:30377286
